autosomal dominant intellectual developmental disorder 44
Rattus norvegicus, Alliance of Genome Resources disease annotations

An autosomal dominant intellectual developmental disorder that has material basis in an autosomal dominant mutation of the TRIO gene on chromosome 5p15.2.

Identifier: DOID:0070074
Synonyms: autosomal dominant intellectual developmental disorder 44 with microcephaly; autosomal dominant mental retardation 44; autosomal dominant non-syndromic intellectual disability 44; Mercer-Ba syndrome; MICROGNATHIA-RECURRENT INFECTIONS-BEHAVIORAL ABNORMALITIES-MILD INTELLECTUAL DISABILITY SYNDROME; MRD44
Parent terms: is a autosomal dominant intellectual developmental disorder
Evidence codes: IEA electronic annotation

Associated genes (1):
- Trio (trio Rho guanine nucleotide exchange factor): implicated via orthology, IEA based on TRIO (Hsa)
